Organism: Rattus norvegicus
Source: Rat Genome Database Pathway Ontology annotations
Evidence codes: IEA electronic annotation

Genes annotated directly: IEA from KEGG (26):
- Sec1 (secretory blood group 1)
- Fut9 (fucosyltransferase 9)
- B3galt5 (Beta-1,3-galactosyltransferase 5)
- Abo (ABO, alpha 1-3-N-acetylgalactosaminyltransferase and alpha 1-3-galactosyltransferase)
- St3gal4 (ST3 beta-galactoside alpha-2,3-sialyltransferase 4)
- B4galt2 (beta-1,4-galactosyltransferase 2)
- B4galt4 (beta-1,4-galactosyltransferase 4)
- Fut7 (fucosyltransferase 7)
- B3gnt2 (UDP-GlcNAc:betaGal beta-1,3-N-acetylglucosaminyltransferase 2)
- Gcnt2 (glucosaminyl (N-acetyl) transferase 2)
- B3galt1 (Beta-1,3-galactosyltransferase 1)
- St3gal3 (ST3 beta-galactoside alpha-2,3-sialyltransferase 3)
- St8sia1 (ST8 alpha-N-acetyl-neuraminide alpha-2,8-sialyltransferase 1)
- B3galt2 (Beta-1,3-galactosyltransferase 2)
- Ggta1 (glycoprotein alpha-galactosyltransferase 1)
- B3gnt3 (UDP-GlcNAc:betaGal beta-1,3-N-acetylglucosaminyltransferase 3)
- Fut4 (fucosyltransferase 4)
- Abo2 (histo-blood group ABO system transferase 2)
- B4galt3 (beta-1,4-galactosyltransferase 3)
- B3gnt5 (UDP-GlcNAc:betaGal beta-1,3-N-acetylglucosaminyltransferase 5)
- B3gnt4 (UDP-GlcNAc:betaGal beta-1,3-N-acetylglucosaminyltransferase 4)
- B4galt1 (beta-1,4-galactosyltransferase 1)
- St3gal6 (ST3 beta-galactoside alpha-2,3-sialyltransferase 6)
- Fut1 (fucosyltransferase 1)
- Fut2 (fucosyltransferase 2)
- B4gat1 (beta-1,4-glucuronyltransferase 1)

Pathway: lacto-series glycosphingolipid metabolic pathway
Those metabolic reactions involved in the synthesis, utilization and/or degradation of lacto-series type of glycosphingolipids.
Identifier: PW:0001062
Parent terms: is a glycosphingolipid metabolic pathway
